Organism: Homo sapiens
Source: ChEA3 tissue library, lung
Content: genes co-expressed with the factor in samples of this tissue

Co-expressed genes (300):
WDR31, S1PR3, ZFR2, FKRP, ZNF781, TSPAN10, TTI2, SIAE, ARGFXP1, MARCKSL1P2, OSBPL10, H4C1, PTCH2, SHF, ZNF3, C5orf63, DACT3, AC098614.2, ST8SIA1, RTCA, ZNF638, PCDHGB8P, CCL16, ARGFX, DBP,
ANKRD30B, H2BC3, H4C11, AMT, CTC1, GNPTAB, E2F3P2, H4C2, NPHP1, H4C9, H3C12, TUBD1, OR51E2, H2AC12, ISCA1, H3P4, MICA, ZNF277, YEATS2, DDX25, XYLT2, ATP5PD, BLTP3A, VPS50, TMEM120B,
KCNMB4, MAPK9, DDX19A, H2AC7, LGR6, PLCD4, TCF7L1, ZNF500, SLC28A2, H4C13, CDC5L, PGPEP1, GPR137C, NPAP1P3, ICA1L, ZNF835, PLEKHJ1, CTD-2369P2.10, SEC22A, LASP1NB, H3C13, AKIP1, EFCAB12, ANKRD62, NUGGC,
KIAA0586, EPHA3, MIGA1, DAND5, MRPS17P1, DNAL1, OPRK1, CHAF1B, SPIB, H3C15, H3C14, MAPK12, DPP9, HLCS, AZU1, BRIX1, AC111200.2, SLC24A4, U91328.2, SLC1A6, SPAG7, TMEM107, HES7, SERAC1, ADGRD2,
ZNF284, ZSCAN5A, TEDDM1, DAGLB, ZNF90P3, ZNF556, OAZ3, RP11-229P13.2, KIN, ACSF2, H4C6, ZNF623, NGRN, CCDC24, GCM1, C3orf70, KY, SATB2, H2BC11, TMEM130, H2AC4, RP11-570L14.1, HINT3, VTI1A, PRMT7,
H3C3, AC004386.4, PPIAL4G, DEF8, H2BC10, CPEB1, ZNF66, TLCD2, H2AC15, ALG14, H4C14, CELF5, PSPN, NDUFS7, ANKS4B, HEMK1, NDUFB1, UAP1L1, AC002314.4, RP1-62D2.4, NDRG3, VENTX, YIPF4, GGA1, GPR4,
BAG4, CELF4, SCLY, FAM76A, IL1RAPL1, TAF1D, ZSWIM1, ADRB1, PPIL6, RPS3AP46, MAPKBP1, NKAP, LILRA5, INTS10, AL354828.1, NOX5, CPT2, KLHL2, C5AR2, TCF23, ZNF382, ADPRHL1, ANKRD13D, RP11-628J14.1, PEX26,
SLC5A5, SLC25A48, CABYRP1, ELOA3BP, SKP2, RPL7L1, GRAMD4P5, POMZP3, PCDHGB6, NOVA1, H2AC8, RP11-566K19.12, MATCAP2, H2BC17, GPR35, RP11-350G24.2, MSX1, FBXO48, SLC16A10, AP1M1, RND2, C20orf144, GSTO2, MROH8, ARIH1,
ZGLP1, NIFKP4, ATG16L2, MTHFD2P1, MOBP, RP11-354K4.1, TCEANC2, ATP7A, BPNT1, CCNDBP1, CNR2, OR7D2, LNX2, FAM110D, H4C4, PGBD4, SFI1, GREB1, NEK4, ZNF383, H2BC27P, SLC15A1, BOLA2P2, CDK19, AP000721.4,
RPLP0P2, H2AC16, ADAMTS18, TBR1, HMOX2, FKBP9P1, MIR9-1HG, RP11-473P24.2, SAPCD2P2, FOXB1, RP11-333E13.4, SUMO2P17, CSF2RA, H4C15, DNAI4, PRKACG, ACOXL, ZNF286B, AC008686.1, ZNF8, CDKL1, RP11-156J23.1, ODAPH, SCAND3, SYAP1,
RIMBP3, EHMT1, ZNF578, TRMT9B, MTMR9LP, POM121L9P, RAB29, SCUBE1, ABC7-42418200C9.1, KB-1980E6.2, RIMBP3B, RP11-358N4.3, SRGAP2B, BCL10, GTF3C5, ZNF492, SUZ12P1, TCEANC, PLA2G4D, GPATCH2, SULT1C2, EMX2, RP11-560O20.1, KIF6, DUSP21,
GRIA4, RP11-91A18.1, RP11-629P16.1, FGF18, SLC25A45, TAF8, TOR3A, ZNF321P, ZNF674, PXYLP1, GPLD1, EXOSC6, MS4A2, BLCAP, RIPPLY3, FEM1A, H2BC2P, ZNF688, TMEM266, TMEM41A, RP13-198D9.4, FUT2, GOLGA2P9, ZNF333, DPF2

Transcription factor: GTF2IRD2 (GTF2I repeat domain containing 2)
